N-Formyl-MLF
Homo sapiens, Probes & Drugs

Targets (5):
- AMPC: biochemical pActivity 4.1
- FPR1 (formyl peptide receptor 1): agonist; biochemical pActivity 10.15; cellular pActivity 8.43
- FPR2 (formyl peptide receptor 2): agonist; biochemical pActivity 6.37; cellular pActivity 4.93
- FPR3 (formyl peptide receptor 3): cellular pActivity 5.72
- TGR: biochemical pActivity 4.3
